PMC9700786-41467 2022 34980 MOESM5 ESM.xlsx-pThr383 CHK2 Kinase Screen-Replicate 3 CHEK2
Homo sapiens, Enrichr library Rummagene kinases

Study: PMC9700786
Set type: gene sets mined from supplementary tables of open-access papers
Resource: https://rummagene.com/

Genes (131):
- ABCC1 (ATP binding cassette subfamily C member 1 (ABCC1 blood group))
- ACAP3 (ArfGAP with coiled-coil, ankyrin repeat and PH domains 3)
- AHCYL2 (adenosylhomocysteinase like 2)
- AKAP13 (A-kinase anchoring protein 13)
- ALS2 (alsin Rho guanine nucleotide exchange factor ALS2)
- APBA1 (amyloid beta precursor protein binding family A member 1)
- APC2 (APC regulator of Wnt signaling pathway 2)
- ARHGAP4 (Rho GTPase activating protein 4)
- ARHGEF2 (Rho/Rac guanine nucleotide exchange factor 2)
- BIN2 (bridging integrator 2)
- BPTF (bromodomain PHD finger transcription factor)
- BRD1 (bromodomain containing 1)
- BTN2A1 (butyrophilin subfamily 2 member A1)
- BTN2A2 (butyrophilin subfamily 2 member A2)
- BTN2A3P (butyrophilin subfamily 2 member A3, pseudogene)
- CCNB2 (cyclin B2)
- CEP131 (centrosomal protein 131)
- CEP95 (centrosomal protein 95)
- CFTR (CF transmembrane conductance regulator)
- CHKB (choline kinase beta)
- CLASP2 (cytoplasmic linker associated protein 2)
- CLIP4 (CAP-Gly domain containing linker protein family member 4)
- CMTM4 (CKLF like MARVEL transmembrane domain containing 4)
- CNNM4 (cyclin and CBS domain divalent metal cation transport mediator 4)
- CPSF4 (cleavage and polyadenylation specific factor 4)
- CRHR1 (corticotropin releasing hormone receptor 1)
- CWC22 (CWC22 spliceosome associated protein)
- DAG1 (dystroglycan 1)
- DCBLD1 (discoidin, CUB and LCCL domain containing 1)
- DCBLD2 (discoidin, CUB and LCCL domain containing 2)
- DENND4C (DENN domain containing 4C)
- DMXL1 (Dmx like 1)
- DOCK2 (dedicator of cytokinesis 2)
- DVL3 (dishevelled segment polarity protein 3)
- EEFSEC (eukaryotic elongation factor, selenocysteine-tRNA specific)
- EIF3A (eukaryotic translation initiation factor 3 subunit A)
- EMCN (endomucin)
- FAM47A (family with sequence similarity 47 member A)
- FAM47B (family with sequence similarity 47 member B)
- FAM47C (family with sequence similarity 47 member C)
- FAM47DP (family with sequence similarity 47 member D, pseudogene)
- FGFR2 (fibroblast growth factor receptor 2)
- FRMD6 (FERM domain containing 6)
- FZR1 (fizzy and cell division cycle 20 related 1)
- GABRA4 (gamma-aminobutyric acid type A receptor subunit alpha4)
- GAPVD1 (GTPase activating protein and VPS9 domains 1)
- GIGYF1 (GRB10 interacting GYF protein 1)
- HBB (hemoglobin subunit beta)
- HBD (hemoglobin subunit delta)
- HEATR5B (HEAT repeat containing 5B)
- HECTD4 (HECT domain E3 ubiquitin protein ligase 4)
- HECW2 (HECT, C2 and WW domain containing E3 ubiquitin protein ligase 2)
- HEG1 (heart development protein with EGF like domains 1)
- HIVEP3 (HIVEP zinc finger 3)
- INPP5E (inositol polyphosphate-5-phosphatase E)
- ITGB1BP1 (integrin subunit beta 1 binding protein 1)
- KMT2A (lysine methyltransferase 2A)
- KNL1 (kinetochore scaffold 1)
- LINC02210-CRHR1 (LINC02210-CRHR1 readthrough)
- LNX1 (ligand of numb-protein X 1)
- LRP12 (LDL receptor related protein 12)
- MARK2 (microtubule affinity regulating kinase 2)
- MB21D2 (Mab-21 domain containing 2)
- MCC (MCC regulator of Wnt signaling pathway)
- MDC1 (mediator of DNA damage checkpoint 1)
- MDM4 (MDM4 regulator of p53)
- MLX (MAX dimerization protein MLX)
- MTCL1 (microtubule crosslinking factor 1)
- MTCL2 (microtubule crosslinking factor 2)
- NDRG1 (N-myc downstream regulated 1)
- NDRG2 (NDRG family member 2)
- NDRG4 (NDRG family member 4)
- NELFE (negative elongation factor complex member E)
- NHSL3 (NHS like 3)
- PDE4D (phosphodiesterase 4D)
- PHIP (PHIP subunit of CUL4-Ring ligase complex)
- PI4KA (phosphatidylinositol 4-kinase alpha)
- PITPNM2 (phosphatidylinositol transfer protein membrane associated 2)
- PLEKHA5 (pleckstrin homology domain containing A5)
- PLEKHG1 (pleckstrin homology and RhoGEF domain containing G1)
- PLEKHG3 (pleckstrin homology and RhoGEF domain containing G3)
- PLK2 (polo like kinase 2)
- PPP1R12C (protein phosphatase 1 regulatory subunit 12C)
- PRKD2 (protein kinase D2)
- PSMA6 (proteasome 20S subunit alpha 6)
- PSMB10 (proteasome 20S subunit beta 10)
- PVR (PVR cell adhesion molecule)
- RAF1 (Raf-1 proto-oncogene, serine/threonine kinase)
- RANBP3 (RAN binding protein 3)
- RHBDF1 (rhomboid 5 homolog 1)
- RIC1 (RIC1 partner of RAB6A GEF complex)
- RIMS2 (regulating synaptic membrane exocytosis 2)
- SCEL (sciellin)
- SEMA6A (semaphorin 6A)
- SH2D4A (SH2 domain containing 4A)
- SHROOM3 (shroom family member 3)
- SIPA1L1 (signal induced proliferation associated 1 like 1)
- SLAMF1 (signaling lymphocytic activation molecule family member 1)
- SLC6A16 (solute carrier family 6 member 16)
- SMTN (smoothelin)
- SMTNL2 (smoothelin like 2)
- SPEN (spen family transcriptional repressor)
- SPRY2 (sprouty RTK signaling antagonist 2)
- SRGAP1 (SLIT-ROBO Rho GTPase activating protein 1)
- STYX (serine/threonine/tyrosine interacting protein)
- TAGAP (T cell activation RhoGTPase activating protein)
- TBC1D22B (TBC1 domain family member 22B)
- TC2N (tandem C2 domains, nuclear)
- TMEM151B (transmembrane protein 151B)
- TNFRSF21 (TNF receptor superfamily member 21)
- TRAPPC14 (trafficking protein particle complex subunit 14)
- TSPYL2 (TSPY like 2)
- USP25 (ubiquitin specific peptidase 25)
- USP54 (ubiquitin specific peptidase 54)
- USP8 (ubiquitin specific peptidase 8)
- VIPAS39 (VPS33B interacting protein, apical-basolateral polarity regulator, spe-39 homolog)
- VPS51 (VPS51 subunit of GARP complex)
- VWA3A (von Willebrand factor A domain containing 3A)
- WNK4 (WNK lysine deficient protein kinase 4)
- ZBTB6 (zinc finger and BTB domain containing 6)
- ZIC1 (Zic family zinc finger 1)
- ZNF124 (zinc finger protein 124)
- ZNF136 (zinc finger protein 136)
- ZNF251 (zinc finger protein 251)
- ZNF266 (zinc finger protein 266)
- ZNF561 (zinc finger protein 561)
- ZNF562 (zinc finger protein 562)
- ZNF652 (zinc finger protein 652)
- ZNF670 (zinc finger protein 670)
- ZNF880 (zinc finger protein 880)
- ZSCAN21 (zinc finger and SCAN domain containing 21)
